# GO0060024 rhythmic synaptic transmission

Organism: Mus musculus
Source: miEAA, miRWalk GO mature

microRNAs (12):
mmu-miR-217-5p mmu-miR-20a-5p mmu-miR-205-5p mmu-miR-486a-5p mmu-miR-19b-3p mmu-miR-149-5p mmu-miR-214-3p mmu-miR-17-5p mmu-miR-216a-5p mmu-miR-18a-5p mmu-miR-21a-5p mmu-miR-136-5p
